Organism: Homo sapiens
Source: ChEA3 tissue library, osteoblast
Content: genes co-expressed with the factor in samples of this tissue

Co-expressed genes (300):
ABC7-481722F1.1, ABC9-43961700F1.1, AC000111.4, AC004006.2, AC005034.2, AC005255.6, AC005626.3, AC007136.1, AC007568.1, AC009965.1, AC010095.6, AC010518.3, AC011233.2, AC011513.3, AC011515.2, AC012497.2, AC016561.1, AC018693.5, AC068831.12, AC073143.1, AC073464.6, AC078899.4, AC078974.2, AC079776.6, AC087499.9,
AC090955.5, AC092570.1, AC092646.1, AC093698.4, AC103563.7, AC104306.4, AC104389.32, AC104698.2, AC104843.4, AC105443.2, AC113618.2, AC114755.2, AC114973.1, AC117947.1, AC130464.1, AC134915.1, AC136352.1, AC136616.2, AC144838.3, ACTR3BP3, ADAM6, AF003529.2, AF146191.8, AF238378.7, AFM,
AGGF1P4, AGGF1P7, AL133247.3, AL591704.7, AL591704.9, ANKRD26P2, AP000350.7, AP000351.4, AP000358.5, AP000563.2, AP000641.1, AP000648.6, AP003385.2, APOBEC1, APOBEC3AP1, ARHGAP42P3, ARL2BPP1, ARL2BPP5, ARL2BPP7, ATP5MC1P1, ATP8A2P1, ACNATP, BCAS2P3, BIRC8, BMI1P1,
BMP15, BNIP3P31, BSPH1, BTF3P15, C1QBPP1, C1QL1P1, C2orf69P4, CABP2, CARTPT, CATSPER4, CCNB1IP1P2, CCT4P1, CD24P2, CEACAM4, CEACAMP3, CH17-118O6.4, CH17-219N22.1, CH17-223I5.1, CH17-60O17.5, CH507-236L23.4, CHEK2P3, CHMP1AP1, CLEC6A, CLRN2, CMB9-14B22.1,
CNOT7P2, CRIP1P4, CRYGC, CT45A2, CT45A8, CTA-150C2.20, CTAG1B, CTB-23I7.2, CTB-31C7.3, CTB-95B16.1, CTBP2P1, CTC-360J11.6, CTC-447K7.1, CTC-457E21.7, CTC-499B15.1, CTD-2014N11.2, CTD-2017D15.1, CTD-2117L12.3, CTD-2144E22.11, CTD-2151A2.3, CTD-2267G17.2, CTD-2324A24.2, CTD-2343P13.1, CTD-2355J17.2, CTD-3020H12.3,
CTHRC1P1, CUL4AP1, CXorf51A, CYB5AP5, CYCSP44, CYP2AC1P, CYP2C58P, CYP4F10P, CYP4F36P, DEFA4, DEFB121, DPPA5P4, DUSP21, DUX4L8, DUXAP2, DYNLL1P5, EEF1GP6, EIF5P2, ELK2AP, ELL2P2, ELL2P3, EXOGP1, FABP3P2, FAM166AP7, FCF1P6,
FGF3, FGFR3P5, FGFR3P6, FOXR2, FSHB, FTH1P14, FTLP13, FXYD6P2, GAPDHP26, GDF2, GEMIN8P2, GHC-1077H7.2, GP9, MAS1LP2, GS1-164F24.1, GS1-383H3.6, GS1-388B5.4, GS1-388B5.6, GS1-466O4.2, GS1-594A7.5, GSTA12P, GU182343.1, GU182353.1, GZMOP, HBBP1,
HIGD1AP10, HIGD1AP15, HIGD1AP3, HINT2P1, H2BC1, H2BC2P, H4C7, HMGB1P15, HMGB1P32, HMGB1P45, HMGB3P19, HMGB3P27, HMGN2P21, HNRNPMP2, HOMER2P2, HSPA8P17, HSPE1P23, HSPE1P24, IFNA6, IFNL2, IGHEP1, IGHV1-24, IGHV1OR15-3, IGHV3-13, IGHV3-20,
IGHV3-33-2, IGHV3-36, IGHV3-53, IGHV3-71, IGHV4-4, IGHV4-61, IGHV6-1, IGHV7-27, IGHVII-1-1, IGHVII-33-1, IGHVII-44-2, IGHVII-60-1, IGHVII-78-1, IGHVIII-2-1, IGHVIII-25-1, IGHVIII-67-3, IGKV1D-16, IGKV1D-32, IGKV1OR2-118, IGKV2-18, IGKV2-19, IGKV2-30, IGKV2-38, IGKV2D-23, IGKV2D-29,
IGKV2OR2-2, IGKV2OR2-7, IGKV2OR2-7D, IGKV2OR2-8, IGKV2OR22-4, IGKV3-31, IGKV3D-11, IGKV3D-25, IGKV3OR2-5, IGKV5-2, IGKV6D-41, IGLC5, IGLJ5, IGLV1-40, IGLV2-11, IGLV2-18, IGLV3-12, IGLV3-13, IGLV3-2, IGLV3-24, IGLV3-30, IGLV3-31, IGLV3-9, IGLV7-35, IGLV7-43,
IGLVI-20, IGLVIV-64, IGLVVI-25-1, JKAMPP1, KB-1247B1.1, KB-288A10.17, KLK12, KRT128P, KRT8P30, KRT8P37, KRTAP10-13P, KRTAP12-3, KRTAP19-1, KRTAP21-3, KRTAP24-1, KRTAP3-4P, KRTAP5-14P, KRTAP6-3, KRTAP9-2, KSR1P1, LARP7P4, LCE1A, LCE3E, LDHBP3, LILRP1,
LIN28AP2, LIPT1P1, LL0XNC01-177E8.2, LL22NC03-22A12.12, LL22NC03-23C6.15, LL22NC03-24A12.9, LL22NC03-30E12.11, LL22NC03-48A11.14, LRIT1, LSM6P2, LUZP4P1, LY6G6F, LYPLA1P1, LYZL4, MAGEB16, MAGEB5, MAGEB6B, MAPRE1P3, MARK2P13, MAS1L, MBD3L1, MED15P3, MED28P8, BORCS8P1, METTL8P1

Transcription factor: PHOX2B (paired like homeobox 2B)
